Organism: Homo sapiens
Source: Probes & Drugs

Targets (6):
- CYP2D6 (cytochrome P450 family 2 subfamily D member 6 (gene/pseudogene)): biochemical pActivity 4.6
- CYP1A2 (cytochrome P450 family 1 subfamily A member 2): biochemical pActivity 4.6
- CYP2C19 (cytochrome P450 family 2 subfamily C member 19): biochemical pActivity 4.6
- CYP2C9 (cytochrome P450 family 2 subfamily C member 9): biochemical pActivity 4.6
- CYP3A4 (cytochrome P450 family 3 subfamily A member 4): biochemical pActivity 4.6
- RARA (retinoic acid receptor alpha): agonist; biochemical pActivity 7.61; drug target

Compound: IRX-5183
